Gene set: Friedreich ataxia
Species: Homo sapiens
Database: Enrichr library Rare Diseases AutoRIF ARCHS4 Predictions
Set type: genes associated with a disease
Resource: https://amp.pharm.mssm.edu/geneshot/

Genes (200):
SERPINA1, DNM2, ACIN1, ANAPC2, HGD, GAK, PPP6R1, ITIH4, SLC66A2, AHSG, RAB35, SEMA4G, SERPINA7, ESRRA, USP19, C3, APOH, WDR81, MBL2, F11, TJP2, ISY1-RAB43, SLC2A2, MAT1A, AFM,
OGFR, C3P1, DOT1L, RPTOR, GYS2, SEPHS2, POR, ERF, MST1P2, CYP27A1, SLC39A14, ACADVL, PAH, FGL1, EIF4G1, FGB, SLC25A47, FLII, HSD17B6, NPLOC4, ZDHHC5, LRP5, PRODH2, SDF4, TMBIM1,
GJB1, PHRF1, PPP6R2, ASGR2, MAN2B1, SERPINA4, NR1H4, KIAA2013, RP5-966M1.6, G6PC1, PPIF, SUPT6H, KIF1C, ILRUN, EPHX1, C5, SERPINC1, SERPINF2, LONP1, DPYS, GLUD1, ITIH1, AGXT, SAA4, ORM2,
AGT, MFN2, UGT2B10, ARG1, HPR, CFB, NR1I2, GCN1, CYP2C9, MGAT4B, CERS2, NUCB1, TPCN1, GRINA, APOC4-APOC2, BAG6, PCK2, NFE2L1, SEC16B, ABCG8, ADIPOR2, MYO9B, CLUH, C8B, A2M,
TAOK2, ATXN7L3, C4BPA, FGA, PLG, HPX, APH1A, PCYT2, XAB2, RAPGEF1, F7, TMEM63B, HPN, LAMP1, RRBP1, KHNYN, CFHR2, AMDHD1, LDHD, DLST, VTN, ALB, CMTR1, SLCO2B1, PACSIN2,
BLTP2, MAPKAPK2, CARM1, MOGS, MYO18A, FGG, UGT2B7, ATXN2L, IGF2R, C2, MGAT1, ADH1A, UBR4, ABCD1, TF, SELENOP, APOC1, FURIN, ADH6, HIRA, ITIH2, C9, F5, KDM5C, NOMO1,
MINK1, ORM1, ALDH4A1, P4HB, HP, AMBP, MTND4P20, PLEKHM2, HPD, F9, U2AF2, MST1, AGPAT3, ARHGEF10L, CYP4A11, USF2, C4A, ARHGEF11, CFHR5, OGDH, CYP2C8, SERPIND1, CHMP4B, NOP9, APOA5,
C8A, SLC22A1, HGFAC, PC, ITIH3, RXRA, FTCD, PROC, UPF1, EHBP1L1, AP1B1, TFR2, F2, ATRN, CPB2, SLC12A4, SMG5, EIF3B, SNTB1, GLYCTK, CYP2E1, SLC38A3, CREG1, ANGPTL3, ACSM5
